PD216837
Homo sapiens, Probes & Drugs

Targets (12):
- KMT2A (lysine methyltransferase 2A): biochemical pActivity 4.95
- FFP: biochemical pActivity 4.3
- TDP1 (tyrosyl-DNA phosphodiesterase 1): biochemical pActivity 5.5
- TGR: biochemical pActivity 4.4
- RECQL (RecQ like helicase): biochemical pActivity 4.7
- POLB (DNA polymerase beta): biochemical pActivity 5.4
- PTPN11 (protein tyrosine phosphatase non-receptor type 11): biochemical pActivity 5.0
- NR4A1 (nuclear receptor subfamily 4 group A member 1): biochemical pActivity 6.11
- ESR2 (estrogen receptor 2): biochemical pActivity 5.35
- MAPT (microtubule associated protein tau): biochemical pActivity 4.53
- GLMU: biochemical pActivity 4.33
- MEN1 (menin 1): biochemical pActivity 4.43
